Gene list: THUMPD3-AS1
Species: Homo sapiens
Database: Enrichr library lncHUB lncRNA Co-Expression
Set type: genes whose expression correlates most with the named gene across public RNA-seq samples
Resource: https://amp.pharm.mssm.edu/lnchub/

Genes (100):
- AGAP4 (ArfGAP with GTPase domain, ankyrin repeat and PH domain 4)
- AGAP6 (ArfGAP with GTPase domain, ankyrin repeat and PH domain 6)
- ANKAR (ankyrin and armadillo repeat containing)
- ARGLU1 (arginine and glutamate rich 1)
- ARIH2 (ariadne RBR E3 ubiquitin protein ligase 2)
- C2orf92 (chromosome 2 open reading frame 92)
- C3orf62 (chromosome 3 open reading frame 62)
- C5orf63 (chromosome 5 open reading frame 63)
- CATSPER2 (cation channel sperm associated 2)
- CCDC14 (coiled-coil domain containing 14)
- CCDC174 (coiled-coil domain containing 174)
- CCDC66 (coiled-coil domain containing 66)
- CCNL2 (cyclin L2)
- CENATAC (centrosomal AT-AC splicing factor)
- CEP295 (centrosomal protein 295)
- CEP95 (centrosomal protein 95)
- CLHC1 (clathrin heavy chain linker domain containing 1)
- CNOT10 (CCR4-NOT transcription complex subunit 10)
- COX20 (cytochrome c oxidase assembly factor COX20)
- CRBN (cereblon)
- DMTF1 (cyclin D binding myb like transcription factor 1)
- DUSP28 (dual specificity phosphatase 28)
- DYNLT2 (dynein light chain Tctex-type 2)
- EPM2AIP1 (EPM2A interacting protein 1)
- EXOG (exo/endonuclease G)
- FNBP4 (formin binding protein 4)
- HEMK1 (HemK methyltransferase 1, mitochondrial release factors N(5)-glutamine)
- IP6K2 (inositol hexakisphosphate kinase 2)
- KHDC4 (KH domain containing 4, pre-mRNA splicing factor)
- L3MBTL1 (L3MBTL histone methyl-lysine binding protein 1)
- LUC7L (LUC7 like)
- LUC7L3 (LUC7 like 3 pre-mRNA splicing factor)
- METTL3 (methyltransferase 3, N6-adenosine-methyltransferase complex catalytic subunit)
- MKRN2 (makorin ring finger protein 2)
- MRPS25 (mitochondrial ribosomal protein S25)
- MSH5-SAPCD1 (MSH5-SAPCD1 readthrough (NMD candidate))
- MTHFD2L (methylenetetrahydrofolate dehydrogenase (NADP+ dependent) 2 like)
- N4BP2L2 (NEDD4 binding protein 2 like 2)
- NGLY1 (N-glycanase 1)
- NKTR (natural killer cell triggering receptor)
- NPIPB6 (nuclear pore complex interacting protein family member B6)
- NPIPB8 (nuclear pore complex interacting protein family member B8)
- NPIPB9 (nuclear pore complex interacting protein family member B9)
- NPRL2 (NPR2 like, GATOR1 complex subunit)
- NR2C2 (nuclear receptor subfamily 2 group C member 2)
- OGT (O-linked N-acetylglucosamine (GlcNAc) transferase)
- ORMDL1 (ORMDL sphingolipid biosynthesis regulator 1)
- PABPN1 (poly(A) binding protein nuclear 1)
- PAXBP1 (PAX3 and PAX7 binding protein 1)
- PNISR (PNN interacting serine and arginine rich protein)
- POLG2 (DNA polymerase gamma 2, accessory subunit)
- RAD18 (RAD18 E3 ubiquitin protein ligase)
- RBM39 (RNA binding motif protein 39)
- RBM5 (RNA binding motif protein 5)
- RBM6 (RNA binding motif protein 6)
- RNPC3 (RNA binding region (RNP1, RRM) containing 3)
- RPAIN (RPA interacting protein)
- RSRP1 (arginine and serine rich protein 1)
- SETD5 (SET domain containing 5)
- SMIM8 (small integral membrane protein 8)
- SRSF11 (serine and arginine rich splicing factor 11)
- SRSF6 (serine and arginine rich splicing factor 6)
- SS18L2 (SS18 like 2)
- TAS2R4 (taste 2 receptor member 4)
- THOC1 (THO complex subunit 1)
- THUMPD3 (THUMP domain 3 tRNA guanosine methyltransferase)
- TIA1 (TIA1 cytotoxic granule associated RNA binding protein)
- TRMT10B (tRNA methyltransferase 10B)
- TRMT13 (tRNA methyltransferase 13)
- TRNT1 (tRNA nucleotidyl transferase 1)
- TSEN2 (tRNA splicing endonuclease subunit 2)
- TTC14 (tetratricopeptide repeat domain 14)
- TTC32 (tetratricopeptide repeat domain 32)
- TTLL3 (tubulin tyrosine ligase like 3)
- TYW5 (tRNA-yW synthesizing protein 5)
- UPF3A (UPF3A regulator of nonsense mediated mRNA decay)
- VHL (von Hippel-Lindau tumor suppressor)
- WDR27 (WD repeat domain 27)
- WDR5B (WD repeat domain 5B)
- ZBTB26 (zinc finger and BTB domain containing 26)
- ZNF121 (zinc finger protein 121)
- ZNF141 (zinc finger protein 141)
- ZNF195 (zinc finger protein 195)
- ZNF26 (zinc finger protein 26)
- ZNF345 (zinc finger protein 345)
- ZNF433 (zinc finger protein 433)
- ZNF493 (zinc finger protein 493)
- ZNF506 (zinc finger protein 506)
- ZNF514 (zinc finger protein 514)
- ZNF529 (zinc finger protein 529)
- ZNF577 (zinc finger protein 577)
- ZNF621 (zinc finger protein 621)
- ZNF692 (zinc finger protein 692)
- ZNF700 (zinc finger protein 700)
- ZNF708 (zinc finger protein 708)
- ZNF717 (zinc finger protein 717)
- ZNF782 (zinc finger protein 782)
- ZNF789 (zinc finger protein 789)
- ZNF891 (zinc finger protein 891)
- ZRANB2 (zinc finger RANBP2-type containing 2)
